microRNA set: GAAUCAU
Species: Homo sapiens
Database: miEAA, miRBase Seed family mature

microRNAs (1):
hsa-miR-15b-3p
